GO term: phosphate transmembrane transporter activity
Species: Dictyostelium discoideum
Database: Gene Ontology annotations
Description: Enables the transfer of phosphate ions from one side of a membrane to the other, up its concentration gradient. The transporter binds the solute and undergoes a series of conformational changes. Transport works equally well in either direction and is driven by a chemiosmotic source of energy. Secondary active transporters include symporters and antiporters.
Identifier: GO:0005315
Synonyms: inorganic phosphate transmembrane transporter activity
Parent terms: is a secondary active transmembrane transporter activity
Aspect: molecular function
Evidence codes: IBA biological aspect of ancestor; IEA electronic annotation; ISS sequence or structural similarity

Genes annotated directly (2):
- mcfN (mitochondrial substrate carrier family protein): enables, IEA; ISS; IBA
- DDB_G0295753 (mitochondrial substrate carrier family protein): enables, IEA; IBA

Genes annotated directly: enables, IBA (4):
- DDB_G0274481 (EXS domain-containing protein)
- DDB_G0289423 (EXS domain-containing protein)
- DDB_G0290647 (EXS domain-containing protein)
- xpr1 (EXS domain-containing protein)
